Organism: Mus musculus
Source: miEAA, RNALocate precursor

microRNAs (2):
- mmu-let-7d
- mmu-let-7e

microRNA set: Exosome
